# TYRPHOSTIN 51

Organism: Homo sapiens
Source: DGIdb

Targets (9):
- BAZ2B (bromodomain adjacent to zinc finger domain 2B): DTC
- CBX1 (chromobox 1): DTC
- EHMT2 (euchromatic histone lysine methyltransferase 2): DTC
- FEN1 (flap structure-specific endonuclease 1): DTC
- KDM4A (lysine demethylase 4A): DTC
- MAPT (microtubule associated protein tau): DTC
- POLI (DNA polymerase iota): DTC
- POLK (DNA polymerase kappa): DTC
- VDR (vitamin D receptor): DTC
